Phenotype: head bristle
Species: Drosophila melanogaster
Database: FlyBase phenotype annotations (phenotypic class, or the anatomical structure affected)

Genes whose perturbation gives this phenotype (2):
- numb (numb): numb<2> (supernumerary, somatic clone) PMID:11149916
- pros (prospero): pros<17> PMID:10207134
